medium-chain fatty-acyl-CoA catabolic process
Bos taurus, Gene Ontology annotations

The chemical reactions and pathways resulting in the breakdown of medium-chain fatty-acyl-CoAs, any derivative of coenzyme A in which the sulfhydryl group is in a thioester linkage with a medium-chain fatty-acyl group. A medium-chain fatty acid has an aliphatic tail containing 6 to 12 carbons.

Identifier: GO:0036114
Synonyms: medium-chain fatty-acyl-CoA breakdown; medium-chain fatty-acyl-CoA catabolism; medium-chain fatty-acyl-CoA degradation
Parent terms: is a medium-chain fatty-acyl-CoA metabolic process; is a fatty-acyl-CoA catabolic process
Aspect: biological process
Evidence codes: IEA electronic annotation

Genes annotated directly (2):
- A0AAA9T4D8: involved in, IEA
- NUDT19 (nudix hydrolase 19): involved in, IEA
